Organism: Drosophila melanogaster
Source: Alliance of Genome Resources curated wild-type expression

Genes expressed here (1):
- tll (tailless): (embryonic stage 11, in situ reporter) PMID:12835380; (embryonic stage 10, in situ reporter) PMID:12835380

Structure: Pcv8 neuroblast
Neuroblast 8 of the ventral central protocerebrum.
Identifier: FBbt:00006005
Parent terms: is a ventral central protocerebral neuroblast
